Organism: Homo sapiens
Source: MSigDB 2026.2.Hs, GO biological process

Members (16):
- ADI1 (acireductone dioxygenase 1)
- AHCY (adenosylhomocysteinase)
- AHCYL1 (adenosylhomocysteinase like 1)
- AHCYL2 (adenosylhomocysteinase like 2)
- APIP (APAF1 interacting protein)
- BHMT2 (betaine--homocysteine S-methyltransferase 2)
- ENOPH1 (enolase-phosphatase 1)
- GNMT (glycine N-methyltransferase)
- MAT1A (methionine adenosyltransferase 1A)
- MAT2A (methionine adenosyltransferase 2A)
- MAT2B (methionine adenosyltransferase 2 non-catalytic beta subunit)
- METTL16 (methyltransferase 16, RNA N6-adenosine)
- MRI1 (methylthioribose-1-phosphate isomerase 1)
- MTAP (methylthioadenosine phosphorylase)
- MTHFR (methylenetetrahydrofolate reductase)
- MTRR (5-methyltetrahydrofolate-homocysteine methyltransferase reductase)

Set: GOBP_S_ADENOSYLMETHIONINE_METABOLIC_PROCESS
S-adenosylmethionine metabolic process
Exact source: GO:0046500
